Disease: Autosomal dominant generalized epidermolysis bullosa simplex, intermediate form
Species: Homo sapiens
Database: Orphanet rare diseases and associated genes
Description: Non-Dowling-Meara generalized epidermolysis bullosa simplex, formerly known as epidermolysis bullosa simplex, Köbner type (EBS-K) is a generalized basal subtype of epidermolysis bullosa simplex (EBS) characterized by non-herpetiform blisters and erosions arising in particular at sites of friction.
Identifier: ORPHA:79399
Parent terms: is a Epidermolysis bullosa simplex without extracutaneous involvement

Associated genes (2):
- KRT14 (keratin 14): disease-causing germline mutation(s), PMID:20301543
- KRT5 (keratin 5): disease-causing germline mutation(s), PMID:20301543
